TSC22D2 (Homo sapiens): relations recorded in MSigDB transcription factor motif sets

TSC22D2 has its expression controlled by ATF1; ATF2; ATF3; ATF4; CREB1; E4F1; ESRRA; ETS2; HNF1A; JUN; MAX; MAZ; MYC; PAX3; SP1; STAT1; STAT2; TFAP4; TFDP1.